GO term: histone H3K23ub reader activity
Species: Rattus norvegicus
Database: Gene Ontology annotations
Description: A histone reader that recognizes a histone H3 ubiquitinated at lysine 23.
Identifier: GO:0140257
Parent terms: is a histone H3 reader activity
Aspect: molecular function
Evidence codes: ISO sequence orthology

Genes annotated directly (1):
- Dnmt1 (DNA methyltransferase 1): enables, ISO
